# Osteopoikilosis (Disorder)

Organism: Homo sapiens
Source: Harmonizome dataset DisGeNET Gene-Disease Associations
Set type: disease
Association: gene-disease associations curated from genetic association studies
Measurement: genetic association by data aggregation from genome-wide association and other genetic association studies

Genes (7):
EXT1, PRDM16, GZMB, GZMH, ELN, LEMD3, HMGA2

Link: https://www.disgenet.org/browser/0/1/0/C0029455
